Pathway: PID_SHP2_PATHWAY
Species: Rattus norvegicus
Database: MSigDB C2, Enrichment Map gene sets
Note: members projected from human orthologs

Genes (53):
- Afdn (afadin, adherens junction formation factor)
- Angpt1 (angiopoietin 1)
- Arhgap35 (Rho GTPase activating protein 35)
- Bdnf (brain-derived neurotrophic factor)
- Egf (epidermal growth factor)
- Egfr (epidermal growth factor receptor)
- Frs2 (fibroblast growth factor receptor substrate 2)
- Frs3 (fibroblast growth factor receptor substrate 3)
- Gab1 (GRB2-associated binding protein 1)
- Gab2 (GRB2-associated binding protein 2)
- Gnai1 (G protein subunit alpha i1)
- Gnai3 (G protein subunit alpha i3)
- Grb2 (growth factor receptor bound protein 2)
- Hras (HRas proto-oncogene, GTPase)
- Ifng (interferon gamma)
- Ifngr1 (interferon gamma receptor 1)
- Igf1r (insulin-like growth factor 1 receptor)
- Il2 (interleukin 2)
- Il2ra (interleukin 2 receptor subunit alpha)
- Il2rg (interleukin 2 receptor subunit gamma)
- Il6 (interleukin 6)
- Il6r (interleukin 6 receptor)
- Il6st (interleukin 6 cytokine family signal transducer)
- Irs1 (insulin receptor substrate 1)
- Jak1 (Janus kinase 1)
- Jak2 (Janus kinase 2)
- Jak3 (Janus kinase 3)
- Kras (KRAS proto-oncogene, GTPase)
- Lck (LCK proto-oncogene, Src family tyrosine kinase)
- Lmo4 (LIM domain only 4)
- Map2k1 (mitogen activated protein kinase kinase 1)
- Map2k2 (mitogen activated protein kinase kinase 2)
- Ngf (nerve growth factor)
- Nos3 (nitric oxide synthase 3)
- Nras (NRAS proto-oncogene, GTPase)
- Ntf3 (neurotrophin 3)
- Ntf4 (neurotrophin 4)
- Ntrk1 (neurotrophic receptor tyrosine kinase 1)
- Ntrk2 (neurotrophic receptor tyrosine kinase 2)
- Ntrk3 (neurotrophic receptor tyrosine kinase 3)
- Pdgfb (platelet derived growth factor subunit B)
- Pdgfrb (platelet derived growth factor receptor beta)
- Pik3r1 (phosphoinositide-3-kinase regulatory subunit 1)
- Prkaca (protein kinase cAMP-activated catalytic subunit alpha)
- Ptpn11 (protein tyrosine phosphatase, non-receptor type 11)
- Raf1 (Raf-1 proto-oncogene, serine/threonine kinase)
- Rhoa (ras homolog family member A)
- Sdc2 (syndecan 2)
- Shc1 (SHC adaptor protein 1)
- Sos1 (SOS Ras/Rac guanine nucleotide exchange factor 1)
- Stat1 (signal transducer and activator of transcription 1)
- Tek (TEK receptor tyrosine kinase)
- Vegfa (vascular endothelial growth factor A)
